Set: YIF1A
Species: Homo sapiens
Database: Harmonizome dataset Pathway Commons Protein-Protein Interactions
Description: Yip1 interacting factor homolog A (S. cerevisiae).  (NCBI Entrez Gene Database, 10897)
Link: http://www.ncbi.nlm.nih.gov/gene/10897
Set type: interacting protein
Association: protein-protein associations from low-throughput or high-throughput protein-protein interaction data
Measurement: association by data aggregation

Genes (479):
ABI1, ABR, ACAP2, ACSF2, ADRM1, AGK, ANAPC7, ANKFY1, ANXA6, ANXA9, AP1S1, AP2A1, AP2A2, AP2B1, AP2M1, AP3B1, AP3D1, AP3M1, AP3S1, APPL2, ARAF, ARAP3, ARCN1, ARF6, ARFGEF1,
ARFGEF2, ARFRP1, ARHGAP1, ARHGAP17, ARHGAP18, ARHGAP8, ARHGEF1, ARHGEF10L, ARHGEF2, ARHGEF26, ARL15, ARL2, ARL5A, ARL6IP1, ARL8B, ATG3, ATP13A2, ATP6V0C, ATP6V1A, ATP6V1B2, ATP6V1C2, ATP6V1D, ATP6V1E1, ATP6V1H, ATR,
BAIAP2, BCAP31, BIN1, BLOC1S1, BLOC1S2, BLOC1S4, BNIP1, CAB39, CALM1, CALR, CASK, CDC23, CDC42, CDC42BPB, CDC42BPG, CDC42SE2, CDIPT, CDK1, CDK11A, CDK2AP2, CDK5, CHEK1, CHMP6, CHP1, CIB1,
CISD2, CKAP5, CLASP2, CLCN7, CLN5, CLPB, CLTA, COG3, COG4, COG5, COPB1, COPB2, COPE, COPZ1, CPLX1, CSNK1D, CSNK2A2, CTSA, CUX1, DCTN2, DGKQ, DIAPH1, DNM1L, DOCK1, DOCK5,
DOP1B, DTNBP1, DUSP3, DYNC1I2, DYNC1LI1, DYNC1LI2, DYNLL1, DYNLRB1, ECSIT, EGFR, EHD1, EHD4, ELMO3, EPB41L2, EPB41L5, EPHB2, ERBB3, ERBIN, ERGIC1, ERGIC2, ERLIN2, EXOC1, EXOC2, EXOC3, EXOC4,
EXOC5, EXOC6, EXOC7, EXOC8, EXPH5, FERMT1, FGD3, FGD4, FIG4, FLII, FNBP1L, GADD45GIP1, GALC, GAPVD1, GBA1, GBF1, GDI2, GM2A, GNA11, GNAQ, GOLGA7, GOLIM4, GOLPH3, GOLPH3L, GOLT1B,
GOPC, GOSR1, GOSR2, GPRC5A, GRTP1, GSK3B, GTPBP1, HAUS1, HAUS3, HAX1, HGS, HIP1, HIP1R, HLA-B, HNF4A, HOOK1, HOOK2, HTT, ILK, IRF9, IST1, ITPK1, JAK1, KHDRBS1, KIF11,
KIF5B, KLC1, KLC2, KLC4, KNTC1, LAMP1, LAMP2, LAMTOR3, LANCL1, LEMD3, LIN7C, LRBA, LSG1, LYN, MAD2L1, MAP1S, MAP2K2, MAP2K3, MAP2K4, MAPK1, MAPK13, MAPK14, MAPK3, MAPK8, MAPKAPK2,
MAX, MCM2, MOB1B, MON2, MOSPD2, MTOR, MVB12A, MVP, MYC, MYO6, MYOF, NAAA, NAGLU, NAPA, NAPG, NCAPG, NCSTN, NEDD1, NEK6, NEK9, NEU1, NF1, NF2, NIBAN2, NKIRAS2,
NRAS, NRF1, NSF, NUDC, OSBP, OSBPL11, OSBPL3, OSBPL6, OSBPL8, OSBPL9, OXSR1, PACSIN2, PCTP, PCYOX1, PDCD4, PDS5A, PDS5B, PDZD8, PGAM5, PHLDA2, PHLDA3, PICK1, PIK3R1, PIK3R4, PITPNA,
PITPNM1, PLA2G4A, PLEK2, PLEKHA1, PLEKHF2, PLIN3, PMF1, PPM1B, PPP1CA, PPP2R1B, PPP2R2A, PPT1, PRKAA1, PRKAB1, PRKAG1, PRKAR2A, PRKDC, PSAP, PSEN1, PTK2, PTK2B, PTP4A1, PTPN1, PTPN6, PTPN9,
RAB13, RAB18, RAB1A, RAB1B, RAB20, RAB21, RAB25, RAB2A, RAB35, RAB3GAP2, RAB43, RAB5A, RAB5B, RAB7A, RAB8A, RAB9A, RABL2A, RAC1, RALA, RALB, RANBP1, RANGAP1, RAP1A, RAP1GDS1, RAP2B,
RB1, RBX1, REPS1, RHEB, RHOA, RHOF, RHOG, RHOT1, RHOT2, RIC8A, RIN1, RINT1, RMND1, ROCK1, RPS6KA1, RPS6KA3, RPS6KA4, RPS6KA5, RRAS, RRAS2, RSU1, RUFY1, SACM1L, SCAMP1, SCAMP2,
SCAMP3, SCAMP4, SCARB2, SCFD2, SCYL1, SDF4, SEC22B, SEC31A, SEC61A1, SEC61B, SEC61G, SEL1L, SELENBP1, SEPTIN10, SEPTIN11, SEPTIN2, SEPTIN7, SEPTIN8, SEPTIN9, SFT2D2, SGK3, SH2D3A, SH3BP1, SH3GL2, SH3GLB1,
SH3GLB2, SHD, SIGMAR1, SKP1, SLC30A9, SLC34A1, SMAD2, SMAD4, SMC1A, SMC3, SMC4, SNAP23, SNAP29, SNAPIN, SNF8, SNTB2, SNX1, SNX12, SNX13, SNX14, SNX15, SNX17, SNX2, SNX27, SNX3,
SNX4, SNX5, SNX6, SNX7, SNX8, SNX9, SPC25, STAM, STARD7, STAT1, STAT3, STAT5A, STAT5B, STAT6, STEAP3, STK38, STK39, STOML2, STX12, STX17, STX18, STX3, STX4, STX5, STX7,
STXBP2, STXBP3, SYK, SYNJ2BP, TAF1, TAGLN2, TAOK1, TAOK3, TAP1, TAP2, TBC1D1, TBC1D10B, TBC1D15, TBC1D17, TBC1D4, TBC1D9B, TELO2, TGFBRAP1, TJP2, TLN1, TM9SF1, TMED1, TNFAIP8, TNK1, TRAPPC3,
TRAPPC4, TRAPPC5, TRIM28, TSC1, TSG101, TTC19, TTI1, TUBGCP2, TXLNA, UBC, UNC93B1, URGCP, USE1, USO1, USP9X, VAC14, VAMP3, VAPA, VAPB, VASP, VKORC1, VPS11, VPS16, VPS18, VPS25,
VPS26A, VPS28, VPS29, VPS33A, VPS33B, VPS35, VPS36, VPS37B, VPS39, VPS45, VPS51, VPS52, VRK1, VTA1, WASH2P, WASHC4, WASHC5, WDFY1, WDFY3, WLS, XPO4, XPO7, XPOT, YIPF5, YKT6,
ZDHHC17, ZFPL1, ZW10, ZWILCH
